microRNA set: cupric reductase activity (GO:0008823)
Species: Homo sapiens
Database: miEAA, GO Annotations indirect mature

microRNAs (94):
hsa-let-7b-5p, hsa-miR-1227-3p, hsa-miR-1237-5p, hsa-miR-1247-3p, hsa-miR-1262, hsa-miR-1275, hsa-miR-1299, hsa-miR-148b-3p, hsa-miR-16-5p, hsa-miR-1827, hsa-miR-1910-3p, hsa-miR-197-3p, hsa-miR-19b-3p, hsa-miR-204-5p, hsa-miR-211-5p, hsa-miR-24-3p, hsa-miR-2681-5p, hsa-miR-296-3p, hsa-miR-3065-5p, hsa-miR-3173-3p, hsa-miR-3529-3p, hsa-miR-3613-3p, hsa-miR-3664-5p, hsa-miR-3689d, hsa-miR-3929,
hsa-miR-3938, hsa-miR-3978, hsa-miR-4252, hsa-miR-4283, hsa-miR-4327, hsa-miR-4432, hsa-miR-4437, hsa-miR-4478, hsa-miR-4488, hsa-miR-451b, hsa-miR-4522, hsa-miR-4537, hsa-miR-455-3p, hsa-miR-4649-3p, hsa-miR-4665-5p, hsa-miR-4696, hsa-miR-4697-5p, hsa-miR-4701-3p, hsa-miR-4722-5p, hsa-miR-4755-5p, hsa-miR-4793-3p, hsa-miR-485-5p, hsa-miR-5006-3p, hsa-miR-508-5p, hsa-miR-518c-5p,
hsa-miR-5197-5p, hsa-miR-542-3p, hsa-miR-548ac, hsa-miR-548bb-3p, hsa-miR-548d-3p, hsa-miR-548h-3p, hsa-miR-548z, hsa-miR-6128, hsa-miR-623, hsa-miR-6499-3p, hsa-miR-6501-3p, hsa-miR-6511a-5p, hsa-miR-6512-3p, hsa-miR-661, hsa-miR-665, hsa-miR-6720-5p, hsa-miR-6736-5p, hsa-miR-6742-3p, hsa-miR-6751-5p, hsa-miR-6758-3p, hsa-miR-6776-5p, hsa-miR-6803-5p, hsa-miR-6808-5p, hsa-miR-6822-3p, hsa-miR-6832-3p,
hsa-miR-6846-5p, hsa-miR-6848-5p, hsa-miR-6849-3p, hsa-miR-6851-5p, hsa-miR-6884-5p, hsa-miR-6891-5p, hsa-miR-6893-5p, hsa-miR-7109-5p, hsa-miR-760, hsa-miR-766-3p, hsa-miR-7703, hsa-miR-7854-3p, hsa-miR-8057, hsa-miR-875-3p, hsa-miR-92a-1-5p, hsa-miR-92a-3p, hsa-miR-940, hsa-miR-98-5p, hsa-miR-99a-5p
